regulation of long-term synaptic potentiation
Gallus gallus, Gene Ontology annotations

Any process that modulates the frequency, rate or extent of long-term synaptic potentiation.

Identifier: GO:1900271
Parent terms: is a regulation of synaptic plasticity
Regulates: regulates long-term synaptic potentiation
Child terms with annotated genes: negative regulation of long-term synaptic potentiation (6); positive regulation of long-term synaptic potentiation (7)
Aspect: biological process
Evidence codes: IBA biological aspect of ancestor; IEA electronic annotation; ISS sequence or structural similarity

Genes annotated directly (2):
- ARC (activity regulated cytoskeleton associated protein): involved in, ISS; IBA
- CYP46A1 (cytochrome P450 family 46 subfamily A member 1): involved in, IEA

Further genes annotated to more specific terms (12):
ABL1 ADCY1 APP C22orf39 EPHA4 EPHB2 FAM107A FXR1 IGSF11 LGMN RELN SQSTM1
